# Superinfection

Organism: Homo sapiens
Source: Enrichr library DisGeNET
Set type: genes associated with a disease
Resource: https://www.disgenet.org

Genes (32):
- ERVW-1 (endogenous retrovirus group W member 1, envelope)
- CCR5 (C-C motif chemokine receptor 5)
- GPT (glutamic--pyruvic transaminase)
- NLRP3 (NLR family pyrin domain containing 3)
- PDLIM7 (PDZ and LIM domain 7)
- MMP8 (matrix metallopeptidase 8)
- IL23A (interleukin 23 subunit alpha)
- CR2 (complement C3d receptor 2)
- ERVK-20 (endogenous retrovirus group K member 20)
- TFRC (transferrin receptor)
- LINC01194 (long independently transcribed non-coding RNA 1194)
- IFNA13 (interferon alpha 13)
- TPPP (tubulin polymerization promoting protein)
- CXCL8 (C-X-C motif chemokine ligand 8)
- NRSN1 (neurensin 1)
- CTCF (CCCTC-binding factor)
- CXCR4 (C-X-C motif chemokine receptor 4)
- CD4 (CD4 molecule)
- CDKN1A (cyclin dependent kinase inhibitor 1A)
- CD9 (CD9 molecule)
- CASP1 (caspase 1)
- IL1B (interleukin 1 beta)
- OCA2 (OCA2 melanosomal transmembrane protein)
- ITIH4 (inter-alpha-trypsin inhibitor heavy chain 4)
- CCL2 (C-C motif chemokine ligand 2)
- SLC25A3 (solute carrier family 25 member 3)
- ERVK-18 (endogenous retrovirus group K member 18)
- CAT (catalase)
- FCER2 (Fc epsilon receptor II)
- CHP1 (calcineurin like EF-hand protein 1)
- LAT (linker for activation of T cells)
- TMED2 (transmembrane p24 trafficking protein 2)
